Organism: Homo sapiens
Source: GenCC gene-disease validity submissions

Genes (1):
- SOCS1 (suppressor of cytokine signaling 1): supportive (autosomal dominant, Orphanet) PMID:32853638

Disease: early-onset autoimmunity-autoinflammation-immunodeficiency syndrome
Identifier: MONDO:0850068
